microRNA set: adherens junction maintenance (GO:0034334)
Species: Homo sapiens
Database: miEAA, GO Annotations indirect mature

microRNAs (92):
- hsa-miR-548c-3p
- hsa-miR-218-5p
- hsa-miR-212-3p
- hsa-miR-4753-5p
- hsa-miR-192-5p
- hsa-miR-548bb-3p
- hsa-miR-1-3p
- hsa-miR-103a-3p
- hsa-miR-1324
- hsa-miR-3183
- hsa-miR-6847-3p
- hsa-miR-6511a-5p
- hsa-miR-7-1-3p
- hsa-miR-30b-5p
- hsa-miR-6131
- hsa-miR-2682-5p
- hsa-miR-548aq-3p
- hsa-miR-215-5p
- hsa-miR-383-3p
- hsa-miR-6893-5p
- hsa-miR-214-5p
- hsa-miR-6514-3p
- hsa-miR-34b-5p
- hsa-miR-6515-3p
- hsa-miR-194-5p
- hsa-miR-510-3p
- hsa-miR-15b-5p
- hsa-miR-4284
- hsa-miR-7977
- hsa-miR-7111-3p
- hsa-miR-4799-5p
- hsa-miR-548d-3p
- hsa-miR-1236-3p
- hsa-miR-548z
- hsa-miR-6811-3p
- hsa-miR-675-5p
- hsa-miR-133a-5p
- hsa-miR-449c-5p
- hsa-miR-6808-5p
- hsa-miR-411-3p
- hsa-miR-4728-3p
- hsa-miR-7-2-3p
- hsa-miR-34c-5p
- hsa-miR-940
- hsa-miR-182-5p
- hsa-miR-107
- hsa-miR-548x-3p
- hsa-miR-5582-3p
- hsa-miR-615-3p
- hsa-miR-4731-3p
- hsa-miR-5700
- hsa-miR-6768-3p
- hsa-let-7b-5p
- hsa-miR-764
- hsa-miR-33a-3p
- hsa-miR-4466
- hsa-miR-5681a
- hsa-miR-548ae-3p
- hsa-miR-3166
- hsa-miR-24-3p
- hsa-miR-548j-3p
- hsa-miR-5193
- hsa-miR-335-5p
- hsa-miR-488-3p
- hsa-miR-138-5p
- hsa-miR-135a-5p
- hsa-miR-17-5p
- hsa-miR-1910-3p
- hsa-miR-548h-3p
- hsa-miR-379-3p
- hsa-miR-21-5p
- hsa-miR-155-5p
- hsa-miR-4746-3p
- hsa-miR-324-3p
- hsa-miR-105-5p
- hsa-miR-802
- hsa-miR-548aj-3p
- hsa-miR-8084
- hsa-miR-676-5p
- hsa-miR-6730-5p
- hsa-miR-4299
- hsa-miR-548ah-3p
- hsa-miR-200b-3p
- hsa-miR-6769b-3p
- hsa-miR-548am-3p
- hsa-miR-8062
- hsa-miR-4723-3p
- hsa-miR-548ac
- hsa-miR-4423-3p
- hsa-miR-4801
- hsa-miR-96-5p
- hsa-miR-212-5p
